magnesium ion binding
Macaca mulatta, Gene Ontology annotations

Binding to a magnesium (Mg) ion.

Identifier: GO:0000287
Synonyms: magnesium binding; Mg binding
Parent terms: is a metal ion binding
Aspect: molecular function
Evidence codes: IBA biological aspect of ancestor; IEA electronic annotation

Genes annotated directly (6):
- CIB1 (calcium and integrin binding 1): enables, IBA
- LOC715687 (phosphoserine phosphatase): enables, IBA
- MSH2 (mutS homolog 2): contributes to, IEA
- MSH6 (mutS homolog 6): contributes to, IEA
- PSPH (phosphoserine phosphatase): enables, IBA
- THTPA (thiamine triphosphatase): enables, IEA; IBA

Genes annotated directly: enables, IEA (210):
PRIM1, PPA2, DCTPP1, POLR1A, DHX36, ENOPH1, SUCLA2, ERN2, RHEB, PKLR, NPR1, ADCY1, NPR2, TKT, MAST3, RHOT1, NUAK2, PKM, GTPBP6, HPGDS, GUCY2F, STK4, ADCY7, WEE2, TSSK3,
ADCY2, DRG2, GSS, POLR3A, IDH3A, PPM1A, WRN, PRPS1L1, NIM1K, RPS6KA1, TDG, ADPRHL1, MAST4, SNCA, SNRK, ANGEL2, ATP8B1, ATP8B2, POLQ, ATP8A1, STK38, ADCY9, NUDT7, TPPP, MTPAP,
POLM, STK38L, NT5C1B, ENO2, MARK2, ENO3, ADPRS, SPHK1, BRSK2, RPS6KA5, MTG2, REXO2, PARP6, ATP10A, ATP8A2, MAP3K20, HMGCL, GUCY1A2, MAST2, PRKACB, RPS6KA3, TSSK6, ATP4A, RP2, LRRK2,
PLK1, RPS6KA4, ATP11A, COMT, ADCY6, TOP2A, THG1L, NT5C3B, PRKACA, MARK1, GUCY2D, UBA2, PGP, ATP8B3, HACL1, ME1, ITPK1, HACL2, IDH3G, ABL1, GUCY1A1, PIF1, PDXK, GCLC, EYA2,
SRPK2, PINK1, ABL2, NEK6, PPA1, NT5C1A, EVI5L, CLYBL, ATP10B, TSSK4, PCK1, ADCY4, FARSB, ARF1, CDC42BPA, PGM3, GUCY2C, ERN1, ENO1, NT5C3A, PGM1, LOC694593, REV1, STK3, PRPSAP2,
PGM2, LOC710798, TSSK2, MAP3K7, DRG1, PPM1N, RNASEH1, ILK, PRPS2, OXSR1, POLH, LIG4, ADCY3, MAP3K6, IDH1, PRPS1, GEN1, GTPBP4, DYRK3, RPS6KA6, IRAK3, SIK2, ATP11B, ITGB1, AASDHPPT,
BRSK1, MAP3K5, SUCLG2, FOXK2, MAST1, GTPBP3, ADPGK, MAP2K7, TDP2, WEE1, RPS6KA2, ATP11C, CERK, RAP2A, CILK1, ATP9A, LATS1, GEM, GTPBP8, PGM5, PRPSAP1, ENO4, CDC42BPG, A0A1D5R147, SRPK1,
ATP10D, CDC123, ANKLE1, EXTL3, ATP8B4, OLA1, ADPRH, PLSCR3, IDH3B, NLK, EXD2, DIS3L2, ADCY5, MTHFD2, NUDT5, XXYLT1, DYRK2, ADCY10, EPHX2, IRAK4, SIK1, IMPA1, STK11, ATP9B, GTPBP10,
POLK, ADSS1, ADSS2, RHOT2, POLI, MAPK12, A0A1D5QU76, PPM1B, MORC2, IDH2

Genes annotated directly: enables, IBA; IEA (10):
- SRR (serine racemase)
- ENOSF1 (enolase superfamily member 1)
- FEN1 (flap structure-specific endonuclease 1)
- HPRT1 (hypoxanthine phosphoribosyltransferase 1)
- DUT (deoxyuridine triphosphatase)
- A0A5F7ZFW5
- CIB3 (calcium and integrin binding family member 3)
- A0A5F7ZE21
- CIB2 (calcium and integrin binding family member 2)
- CIB4 (calcium and integrin binding family member 4)
